Organism: Homo sapiens
Source: Rat Genome Database disease ontology annotations
Evidence codes: IAGP association of genotype and phenotype

Genes annotated directly (1):
- DHRS3 (dehydrogenase/reductase 3): IAGP from ClinVar; IAGP from OMIM

Disease: craniosynostosis-scoliosis syndrome
A vitamin metabolic disorder characterized by coronal craniosynostosis and thoracolumbar scoliosis, in association with facial dysmorphisms including midface hypoplasia and hypertelorism, and congenital heart disease, mostly atrial septal defect that has material basis in homozygous mutation in the DHRS3 gene on chromosome 1p36, resulting in pathological excess of plasma retinoic acid.
Identifier: DOID:0070691
Synonyms: CRSS
Parent terms: is a vitamin metabolic disorder; is a autosomal recessive disease; is a scoliosis; is a craniosynostosis
